Liver carboxylesterase (CES1)
Therapeutic Target Database, successful target

Gene: CES1
Synonyms: Serine esterase 1; Monocyte/macrophage serine esterase; Human carboxylesterase 1; HMSE; HCE1; CES1; Brain carboxylesterase hBr1; Acyl coenzyme A:cholesterol acyltransferase
Class: Carboxylic ester hydrolase
EC number: EC 3.1.1.1
Function: Involved in the detoxification of xenobiotics and in the activation of ester and amide prodrugs. Hydrolyzes aromatic and aliphatic esters, but has no catalytic activity toward amides or a fatty acyl coa ester.

Drugs by highest clinical status
Approved: Cholic Acid (inhibitor)
Phase 2/3: PACTIMIBE (inhibitor)
Phase 2: K-604 (inhibitor); Eldacimibe (modulator)
Clinical trial: GR148672X (inhibitor)
Discontinued in Phase 3: Avasimibe (inhibitor)
Discontinued in Phase 2: E-5324 (modulator); RP-64477 (modulator); CI-976 (inhibitor); CL-283796 (modulator); Eflucimibe (inhibitor)
Discontinued in Phase 1: F-1394 (modulator); 447C88 (modulator); CL-277082 (modulator); YM-750 (inhibitor); YM-17E (modulator)
Preclinical: HL-004 (modulator)
Terminated: FR-129169 (modulator); Lecimibide (modulator); NTE-122 (inhibitor); RP-70676 (modulator); RP-73163 (modulator); CEB-925 (inhibitor); DuP-129 (inhibitor); FR-145237 (modulator); TEI-6522 (modulator); CI-999 (inhibitor)
Investigative: 1,2-bis(2,5-difluorophenyl)-2-hydroxyethanone (inhibitor); Diethyl 2,2,2-trifluoro-1-phenylethyl phosphate (inhibitor); 1-phenyl-1H-indole-2,3-dione (inhibitor); 1,2-bis(3,4,5-trifluorophenyl)-2-hydroxyethanone (inhibitor); 1,2-Bis-(3-methoxy-phenyl)-ethane-1,2-dione (inhibitor); 1,2-bis(2,6-difluorophenyl)ethane-1,2-dione (inhibitor); SMP-797 (modulator); 1,2-bis(2-fluorophenyl)ethane-1,2-dione (inhibitor); 1,2-bis(2,4-difluorophenyl)ethane-1,2-dione (inhibitor); 1-Phenyl-propane-1,2-dione (inhibitor); Dibutyl 2,2,2-trifluoro-1-phenylethyl phosphate (inhibitor); 1,2-Bis-(2-chloro-phenyl)-ethane-1,2-dione (inhibitor); 5-chloro-1H-indole-2,3-dione (inhibitor); 1,2-Di-naphthalen-2-yl-ethane-1,2-dione (inhibitor); 4-chloro-1H-indole-2,3-dione (inhibitor); 1,2-bis(2,6-difluorophenyl)-2-hydroxyethanone (inhibitor); 4,6-dichloro-1H-indole-2,3-dione (inhibitor); 1,1,1-trifluoro-3-(hexylsulfonyl)propan-2-one (inhibitor); Heptane-2,3-dione (inhibitor); 1,2-bis(2,5-difluorophenyl)ethane-1,2-dione (inhibitor); 1,2-Bis-(4-chloro-phenyl)-ethane-1,2-dione (inhibitor); 1-(2-iodoethyl)-1H-indole-2,3-dione (inhibitor); 1,2-bis(2-fluorophenyl)-2-hydroxyethanone (inhibitor); 11,12-dihydro-dibenzo[a,e]cyclooctene-5,6-dione (inhibitor); Thieno[3,2-e][1]benzothiophene-4,5-dione (inhibitor); 1,2-Bis-(4-bromo-phenyl)-ethane-1,2-dione (inhibitor); 1,2-bis(2,3,4-trifluorophenyl)-2-hydroxyethanone (inhibitor); N-Methylnaloxonium (inhibitor); 1-propionyl-1H-indole-2,3-dione (inhibitor); 4-Piperidino-Piperidine (inhibitor); 2,2-Dimethoxy-1,2-diphenyl-ethanone (inhibitor); 1,2-bis(2,3,5-trifluorophenyl)ethane-1,2-dione (inhibitor); 1,2-bis(3,5-difluorophenyl)ethane-1,2-dione (inhibitor); 1,2-bis(3-fluorophenyl)-2-hydroxyethanon (inhibitor); 4-chloro-7-methyl-1H-indole-2,3-dione (inhibitor); 1-Phenyl-2-p-tolyl-ethane-1,2-dione (inhibitor); 4-(2-Oxo-2-phenyl-acetyl)-benzoic acid (inhibitor); 1-(4-chlorobenzyl)-1H-indole-2,3-dione (inhibitor); 1,2-bis(3,4,5-trifluorophenyl)ethane-1,2-dione (inhibitor); 1,2-bis(2,3,5-trifluorophenyl)-2-hydroxyethanone (inhibitor); 1-(4-Nitro-phenyl)-2-phenyl-ethane-1,2-dione (inhibitor); 1,2-bis(4-fluorophenyl)ethane-1,2-dione (inhibitor); 1,2-bis(2,3,6-trifluorophenyl)ethane-1,2-dione (inhibitor); 7-(trifluoromethyl)-1H-indole-2,3-dione (inhibitor); 4,7-dichloro-1H-indole-2,3-dione (inhibitor); (E)-Octadec-9-enoic acid phenylamide (inhibitor); 1-(4-Chloro-phenyl)-2-phenyl-ethane-1,2-dione (inhibitor); Thenoyltrifluoroacetone (inhibitor); 1,1,1-trifluoro-3-(hexylsulfinyl)propan-2-one (inhibitor); 3-(butylthio)-1,1,1-trifluoropropan-2-one (inhibitor); 2-methoxy-3,4-methylenedioxybenzophenone (inhibitor); 1,10-phenanthroline-5,6-dione (inhibitor); 1-(2-bromoethyl)-1H-indole-2,3-dione (inhibitor); 1,2-bis(3,4-difluorophenyl)ethane-1,2-dione (inhibitor); Acenanthrene-9,10-dione (inhibitor); 1-(4-Chloro-phenyl)-2-p-tolyl-ethane-1,2-dione (inhibitor); 1,2-bis(3,5-difluorophenyl)-2-hydroxyethanone (inhibitor); 1,2-dicyclohexylethane-1,2-dione (inhibitor); 1,2-bis(2,3-difluorophenyl)-2-hydroxyethanone (inhibitor); 1-butyryl-1H-indole-2,3-dione (inhibitor)
Investigative: 1-(3,4-Dimethyl-phenyl)-2-phenyl-ethane-1,2-dione (inhibitor); 6-bromo-5-methyl-1H-indole-2,3-dione (inhibitor); 5,7-dichloro-1H-indole-2,3-dione (inhibitor); 1-benzyl-1H-indole-2,3-dione (inhibitor); 3-(butylsulfinyl)-1,1,1-trifluoropropan-2-one (inhibitor); VULM-1457 (inhibitor); 1,2-bis(2,3,4-trifluorophenyl)ethane-1,2-dione (inhibitor); 1-(4-Methoxy-phenyl)-2-phenyl-ethane-1,2-dione (inhibitor); 1,2-bis(3,4-difluorophenyl)-2-hydroxyethanone (inhibitor); 1-methyl-1H-indole-2,3-dione (inhibitor); 1,2-Di-p-tolyl-ethane-1,2-dione (inhibitor); 1,2-Bis-(3-nitro-phenyl)-ethane-1,2-dione (inhibitor); 1,2-Bis-(4-methoxy-phenyl)-ethane-1,2-dione (inhibitor); KY-382 (modulator); SCH-48375 (inhibitor); 7-chloro-1H-indole-2,3-dione (inhibitor); Dimethyl 2,2,2-trifluoro-1-phenylethyl phosphate (inhibitor); 1,2-bis(3-fluorophenyl)ethane-1,2-dione (inhibitor); BENZIL (inhibitor); 3,5-Di-tert-butyl-[1,2]benzoquinone (inhibitor); Benzoin (inhibitor); 4,5-dichloro-1H-indole-2,3-dione (inhibitor); 6,7-dichloro-1H-indole-2,3-dione (inhibitor); 1-hexadecyl-1H-indole-2,3-dione (inhibitor); 5-(trifluoromethoxy)-1H-indole-2,3-dione (inhibitor); 1,2-bis(2,4-difluorophenyl)-2-hydroxyethanone (inhibitor); 1-dodecyl-1H-indole-2,3-dione (inhibitor); 1,1,1-trifluoro-3-(octylsulfonyl)propan-2-one (inhibitor); 3-(decylsulfinyl)-1,1,1-trifluoropropan-2-one (inhibitor); 2,2-dimethyl-3-methyleneheptadecane (inhibitor); 1,2-indanedione (inhibitor); 3-(dodecylsulfonyl)-1,1,1-trifluoropropan-2-one (inhibitor); 1,1,1-trifluoro-3-(octylsulfinyl)propan-2-one (inhibitor); 1,2-bis(2,3-fluorophenyl)ethane-1,2-dione (inhibitor); ACENAPHTHOQUINONE (inhibitor); 1-(3,4-dichlorobenzyl)-1H-indole-2,3-dione (inhibitor); PYRIPYROPENE A (inhibitor); 3-(dodecylsulfinyl)-1,1,1-trifluoropropan-2-one (inhibitor); 3-(decylthio)-1,1,1-trifluoropropan-2-one (inhibitor); 1,1,1-trifluorododecan-2-one (inhibitor); Phenanthrene-9,10-dione (inhibitor); 1,1,1-trifluoro-3-(octylthio)propan-2-one (inhibitor); Oleic acid anilide (inhibitor); 3-(decylsulfonyl)-1,1,1-trifluoropropan-2-one (inhibitor); (1r)-1,2,2-trimethylpropyl (r)-methylphosphinate (inhibitor); 1,1,1-trifluoro-3-(hexylthio)propan-2-one (inhibitor); CHLORANIL (inhibitor); NSC-23180 (inhibitor); 3,4,5,6-Tetrachloro-[1,2]benzoquinone (inhibitor); 5,6-dinitroacenaphthoquinone (inhibitor); O-Sialic Acid (inhibitor); 1,2-NAPHTHOQUINONE (inhibitor); Alpha-D-Mannose (inhibitor)
